GO term: protein tyrosine/serine/threonine phosphatase activity
Species: Dictyostelium discoideum
Database: Gene Ontology annotations
Description: Catalysis of the reactions: protein serine + H2O = protein serine + phosphate; protein threonine phosphate + H2O = protein threonine + phosphate; and protein tyrosine phosphate + H2O = protein tyrosine + phosphate.
Identifier: GO:0008138
Parent terms: is a phosphoprotein phosphatase activity
Child terms with annotated genes: JUN kinase phosphatase activity (1); MAP kinase tyrosine/serine/threonine phosphatase activity (6)
Aspect: molecular function
Evidence codes: IBA biological aspect of ancestor; IEA electronic annotation; TAS traceable author statement

Genes annotated directly (2):
- mpl1 (leucine-rich repeat-containing protein): enables, TAS PMID:18408056
- DDB_G0281963 (hypothetical protein): enables, IEA; IBA

Genes annotated directly: enables, IEA (5):
DDB_G0271860, DDB_G0285449, DDB_G0285909, DDB_G0292880, mkpA

Further genes annotated to more specific terms (4):
DDB_G0273199, DDB_G0273729, DDB_G0277071, DDB_G0283417
